calcium channel complex
Homo sapiens, Harmonizome dataset COMPARTMENTS Curated Protein Localization Evidence Scores

An ion channel complex through which calcium ions pass. (Gene Ontology, GO_0034704)

Set type: cellular component
Association: protein-cellular component associations by integrating evidence from manual literature curation
Measurement: association by literature curation

Genes (53):
- CACNG7 (calcium voltage-gated channel auxiliary subunit gamma 7)
- CACNA1S (calcium voltage-gated channel subunit alpha1 S)
- CACNA1C (calcium voltage-gated channel subunit alpha1 C)
- CACNB3 (calcium voltage-gated channel auxiliary subunit beta 3)
- CACNA1F (calcium voltage-gated channel subunit alpha1 F)
- CACNB4 (calcium voltage-gated channel auxiliary subunit beta 4)
- PKD1L1 (polycystin 1 like 1, transient receptor potential channel interacting)
- TRPC4 (transient receptor potential cation channel subfamily C member 4)
- CACNA1D (calcium voltage-gated channel subunit alpha1 D)
- CACNG6 (calcium voltage-gated channel auxiliary subunit gamma 6)
- CACNG3 (calcium voltage-gated channel auxiliary subunit gamma 3)
- CACNG8 (calcium voltage-gated channel auxiliary subunit gamma 8)
- TRPC5 (transient receptor potential cation channel subfamily C member 5)
- PKD2L1 (polycystin 2 like 1, transient receptor potential cation channel)
- CACNA2D1 (calcium voltage-gated channel auxiliary subunit alpha2delta 1)
- CACNA1E (calcium voltage-gated channel subunit alpha1 E)
- MCUB (mitochondrial calcium uniporter dominant negative subunit beta)
- AKAP6 (A-kinase anchoring protein 6)
- CACNA1G (calcium voltage-gated channel subunit alpha1 G)
- CATSPERB (catsper channel auxiliary subunit beta)
- HSPA2 (heat shock protein family A (Hsp70) member 2)
- CATSPER4 (cation channel sperm associated 4)
- CATSPER1 (cation channel sperm associated 1)
- CATSPER2 (cation channel sperm associated 2)
- CATSPER3 (cation channel sperm associated 3)
- PDE4D (phosphodiesterase 4D)
- CATSPERG (catsper channel auxiliary subunit gamma)
- CACNG2 (calcium voltage-gated channel auxiliary subunit gamma 2)
- CATSPERD (catsper channel auxiliary subunit delta)
- CACNA1B (calcium voltage-gated channel subunit alpha1 B)
- CASQ2 (calsequestrin 2)
- PRKACA (protein kinase cAMP-activated catalytic subunit alpha)
- PTPA (protein phosphatase 2 phosphatase activator)
- CACNA2D4 (calcium voltage-gated channel auxiliary subunit alpha2delta 4)
- FKBP1B (FKBP prolyl isomerase 1B)
- MICU2 (mitochondrial calcium uptake 2)
- MICU1 (mitochondrial calcium uptake 1)
- RYR2 (ryanodine receptor 2)
- CACNB2 (calcium voltage-gated channel auxiliary subunit beta 2)
- CACNA1H (calcium voltage-gated channel subunit alpha1 H)
- ASPH (aspartate beta-hydroxylase)
- CACNG1 (calcium voltage-gated channel auxiliary subunit gamma 1)
- CACNB1 (calcium voltage-gated channel auxiliary subunit beta 1)
- MCU (mitochondrial calcium uniporter)
- ATP2A1 (ATPase sarcoplasmic/endoplasmic reticulum Ca2+ transporting 1)
- CACNA1A (calcium voltage-gated channel subunit alpha1 A)
- CATSPERE (catsper channel auxiliary subunit epsilon)
- CAMK2D (calcium/calmodulin dependent protein kinase II delta)
- TRDN (triadin)
- CACNA1I (calcium voltage-gated channel subunit alpha1 I)
- CACNA2D2 (calcium voltage-gated channel auxiliary subunit alpha2delta 2)
- CACNG4 (calcium voltage-gated channel auxiliary subunit gamma 4)
- PPM1A (protein phosphatase, Mg2+/Mn2+ dependent 1A)
